15980968-Table3b
Homo sapiens, Harmonizome dataset GeneSigDB Published Gene Signatures

Study: PMID:15980968
Link: http://genesigdb.org/genesigdb/signaturedetail.jsp?signatureId=15980968-Table3b
Set type: PubMedID
Association: gene-PubMedID associations by PubMedID of publication reporting gene signature
Measurement: association by data aggregation

Genes (154):
CST5, NPAS1, SHOX, GP1BB, MAP4K2, MAT1A, PBX2, GPR32, SLC30A3, MAD1L1, B4GALT5, PCYT1A, SLC16A2, ATP1A3, TAC1, PCDHGC3, COL9A1, AKT2, NRTN, GRB7, GRN, PPM1G, ADAMTS4, CHRNG, UGT8,
MYBPH, GFAP, BECN1, CD79A, SRY, CEACAM3, ALAD, ASMTL, PAX8, TUBB, MVD, GHSR, CALB2, ATP6V0C, MYOG, EZH2, CRAT, SMARCD1, PRM2, IRS1, CLTCL1, BLK, GPR65, DVL1, ACTG2,
SLC6A2, KRT17, INPPL1, RAD23A, ITGA3, TUBG1, KCNH2, GPR25, CTF1, CHRNB3, SFPQ, CRABP1, OMP, BAIAP2, AMH, LMX1B, CRYBB1, YWHAH, SHMT2, SLC10A1, IRAG2, ALOX15B, ADRA1B, STAM, BAIAP3,
BMP7, GAMT, PFN1, STX1B, ACTN1, HAGH, CTNNAL1, KIF5A, POLR2E, BICD1, CYP19A1, PFKM, TRAF1, CEBPB, DNASE1L2, ATP4B, ISLR, EPHX1, CKM, RGR, ITIH1, NDUFC1, SMPD2, MGAT3, CA6,
CDK8, FBN1, AQP8, LAMB3, FYN, FKBP1A, HMGN2, GOLGA2, GABRA2, CD151, SNRPB2, ADAM15, SRP14, CDX4, COX6A2, SNAPC3, IER3, SPRR2B, PFKFB2, CNTNAP1, PRL, FTL, MAPK10, ADCYAP1, IKBKG,
SGCA, IDS, HCFC1, VGF, HOXA4, LOXL1, PCOLCE, ARTN, LAD1, INSIG1, PTPN3, CHRM4, GOLGA4, PIK3R3, INSL3, ARPC2, GTF2F1, SNAPC1, MYD88, GABRA6, GNRHR, MSR1, TCF21, CD68, PAEP,
FOXJ1, FTH1, TLE3, MUC2
